Organism: Mus musculus
Source: miEAA, miRWalk GO mature

microRNAs (5):
- mmu-miR-9-5p
- mmu-miR-758-3p
- mmu-miR-26a-5p
- mmu-miR-541-5p
- mmu-miR-297a-5p

microRNA set: GO0051453 regulation of intracellular ph
